Compound: PD090134
Species: Homo sapiens
Database: Probes & Drugs

Targets (6):
- DRD1 (dopamine receptor D1): biochemical pActivity 5.15
- DRD2 (dopamine receptor D2): biochemical pActivity 7.12
- DRD3 (dopamine receptor D3): cellular pActivity 9.85
- HTR1A (5-hydroxytryptamine receptor 1A): biochemical pActivity 7.75
- HTR2A (5-hydroxytryptamine receptor 2A): biochemical pActivity 7.24
- KCNH2 (potassium voltage-gated channel subfamily H member 2): cellular pActivity 6.68
